Organism: Homo sapiens
Source: Harmonizome dataset HPO Gene-Disease Associations
Set type: phenotype
Association: gene-phenotype associations by mapping disease genes to disease phenotypes
Measurement: association by data aggregation

Genes (11):
- MFRP (membrane frizzled-related protein)
- TYR (tyrosinase)
- OCA2 (OCA2 melanosomal transmembrane protein)
- MITF (melanocyte inducing transcription factor)
- ELP4 (elongator acetyltransferase complex subunit 4)
- PAX6 (paired box 6)
- GDF6 (growth differentiation factor 6)
- CACNA1F (calcium voltage-gated channel subunit alpha1 F)
- SLC38A8 (solute carrier family 38 member 8)
- RAB28 (RAB28, member RAS oncogene family)
- GDF3 (growth differentiation factor 3)

Gene set: abnormality of the fovea
An abnormality of the fovea centralis, the central area of the macula that mediates central, high resolution vision and contains the largest concentration of cone cells in the retina. (Human Phenotype Ontology, HP_0000493)
Link: http://compbio.charite.de/hpoweb/showterm?id=HP:0000493
